nasal septum cartilage
Mus musculus, Alliance of Genome Resources curated wild-type expression

Identifier: EMAPA:25091
Parent terms: is a nasal cartilage; part of nasal septum
Aspect: anatomical structure

Genes expressed here (34):
- Pdgfra (platelet derived growth factor receptor, alpha polypeptide): (TS22, immunohistochemistry) PMID:32800757
- Nr2c1 (nuclear receptor subfamily 2, group C, member 1): (TS25, immunohistochemistry) PMID:26712358
- Eps8 (EGFR pathway substrate 8): (TS24, RNA in situ) PMID:7566980
- Hmga2 (high mobility group AT-hook 2): (TS22, RNA in situ) PMID:9824208
- Creb1 (cAMP responsive element binding protein 1): (TS22, immunohistochemistry) PMID:7622577
- Tfap2b (transcription factor AP-2 beta): (TS23, RNA in situ) PMID:29122676
- Crispld1 (cysteine-rich secretory protein LCCL domain containing 1): (TS23, RNA in situ) PMID:29122676
- Sema6a (sema domain, transmembrane domain (TM), and cytoplasmic domain, (semaphorin) 6A): (TS23, RNA in situ) PMID:9204478; (TS24, RNA in situ) PMID:9204478
- Moxd1 (monooxygenase, DBH-like 1): (TS23, RNA in situ) PMID:29122676
- Htr2a (5-hydroxytryptamine (serotonin) receptor 2A): (TS23, immunohistochemistry) PMID:10978843
- Mki67 (antigen identified by monoclonal antibody Ki 67): (TS26, immunohistochemistry) PMID:39508796
- Tgfb3 (transforming growth factor, beta 3): (TS23, RNA in situ) PMID:1723948
- Fgfr2 (fibroblast growth factor receptor 2): (TS24, RNA in situ) PMID:7655084; (TS22, RNA in situ) PMID:7655084
- Trpv4 (transient receptor potential cation channel, subfamily V, member 4): (TS27, immunohistochemistry) PMID:29124201
- Sox10 (SRY (sex determining region Y)-box 10): (TS24, knock-in reporter) PMID:23862023
- Snorc (secondary ossification center associated regulator of chondrocyte maturation): (TS28, northern) PMID:21624478
- Htr2b (5-hydroxytryptamine (serotonin) receptor 2B): (TS23, immunohistochemistry) PMID:10978843
- Epha6 (Eph receptor A6): (TS22, RNA in situ) PMID:25073978
- Rufy2 (RUN and FYVE domain-containing 2): (TS22, immunohistochemistry) PMID:11506704
- Egr1 (early growth response 1): (TS22, RNA in situ) PMID:2351070
- Id3 (inhibitor of DNA binding 3): (TS22, RNA in situ) PMID:7547505
- Edil3 (EGF-like repeats and discoidin I-like domains 3): (TS25, knock-in reporter) PMID:27505251; (TS22, knock-in reporter) PMID:27505251; 1 more
- Clec3a (C-type lectin domain family 3, member a): (TS27, immunohistochemistry) PMID:29146595
- Bnc2 (basonuclin zinc finger protein 2): (TS27, knock-in reporter) PMID:26923665
- Dkkl1 (dickkopf-like 1): (TS23, RNA in situ) PMID:10570958
- Adamtsl5 (ADAMTS-like 5): (TS24, immunohistochemistry) PMID:23010571; (TS24, RNA in situ) PMID:23010571
- Comp (cartilage oligomeric matrix protein): (TS28, northern) PMID:21624478
- Penk (preproenkephalin): (TS23, RNA in situ) PMID:29122676
- Mllt3 (myeloid/lymphoid or mixed-lineage leukemia; translocated to, 3): (TS22, knock-in reporter) PMID:12242306
- Htra1 (HtrA serine peptidase 1): (TS22, immunohistochemistry) PMID:15557215
- Memo1 (mediator of cell motility 1): (TS23, knock-in reporter) PMID:26746790
- Lgals1 (lectin, galactose binding, soluble 1): (TS23, immunohistochemistry) PMID:9727835; (TS24, immunohistochemistry) PMID:9727835; 1 more
- Alx1 (ALX homeobox 1): (TS23, RNA in situ) PMID:29122676
- Rxrg (retinoid X receptor gamma): (TS22, RNA in situ) PMID:9682978
